microRNA set: Cnot10
Species: Mus musculus
Database: miEAA, miRTarBase mature

microRNAs (1):
- mmu-miR-301b-3p
